Chronic granulomatous disease
Homo sapiens, Enrichr library DisGeNET

Set type: genes associated with a disease
Resource: https://www.disgenet.org

Genes (78):
- TLR5 (toll like receptor 5)
- AAVS1 (adeno-associated virus integration site 1)
- G6PD (glucose-6-phosphate dehydrogenase)
- OLFM4 (olfactomedin 4)
- ELOF1 (elongation factor 1)
- CYBB (cytochrome b-245 beta chain)
- KEL (Kell metallo-endopeptidase (Kell blood group))
- CLEC11A (C-type lectin domain containing 11A)
- TLR2 (toll like receptor 2)
- NCF4-AS1 (NCF4 antisense RNA 1)
- TXNRD1 (thioredoxin reductase 1)
- KMT2A (lysine methyltransferase 2A)
- CSF3 (colony stimulating factor 3)
- S100A9 (S100 calcium binding protein A9)
- DMD (dystrophin)
- PLN (phospholamban)
- ING1 (inhibitor of growth family member 1)
- ITGB2 (integrin subunit beta 2)
- DUOX2 (dual oxidase 2)
- AKAP13 (A-kinase anchoring protein 13)
- NOX5 (NADPH oxidase 5)
- NCF2 (neutrophil cytosolic factor 2)
- CD34 (CD34 molecule)
- CYBA (cytochrome b-245 alpha chain)
- CCR7 (C-C motif chemokine receptor 7)
- CD27 (CD27 molecule)
- CD14 (CD14 molecule)
- HSD17B6 (hydroxysteroid 17-beta dehydrogenase 6)
- ELF1 (E74 like ETS transcription factor 1)
- SRY (sex determining region Y)
- NGF (nerve growth factor)
- IL10 (interleukin 10)
- OTC (ornithine transcarbamylase)
- ADA (adenosine deaminase)
- MPO (myeloperoxidase)
- TNFRSF13B (TNF receptor superfamily member 13B)
- IL17A (interleukin 17A)
- CLPB (ClpB family mitochondrial disaggregase)
- MT-CYB (mitochondrially encoded cytochrome b)
- EMP1 (epithelial membrane protein 1)
- IL4 (interleukin 4)
- CAT (catalase)
- LAMC2 (laminin subunit gamma 2)
- TNFSF13B (TNF superfamily member 13b)
- TBC1D9 (TBC1 domain family member 9)
- SLC3A2 (solute carrier family 3 member 2)
- SETBP1 (SET binding protein 1)
- ATN1 (atrophin 1)
- IL1B (interleukin 1 beta)
- CXCL8 (C-X-C motif chemokine ligand 8)
- PLB1 (phospholipase B1)
- TNFRSF13C (TNF receptor superfamily member 13C)
- LTBR (lymphotoxin beta receptor)
- PRF1 (perforin 1)
- NCF4 (neutrophil cytosolic factor 4)
- NOX1 (NADPH oxidase 1)
- HLA-C (major histocompatibility complex, class I, C)
- EFNA2 (ephrin A2)
- IL1A (interleukin 1 alpha)
- IFNG (interferon gamma)
- NCF1 (neutrophil cytosolic factor 1)
- DUOX1 (dual oxidase 1)
- NCF1C (neutrophil cytosolic factor 1C (pseudogene))
- DECR1 (2,4-dienoyl-CoA reductase 1)
- ABCB1 (ATP binding cassette subfamily B member 1)
- PPARG (peroxisome proliferator activated receptor gamma)
- TLR9 (toll like receptor 9)
- RAP1A (RAP1A, member of RAS oncogene family)
- NSFL1C (NSFL1 cofactor)
- CSF2 (colony stimulating factor 2)
- ESR1 (estrogen receptor 1)
- SERPINA1 (serpin family A member 1)
- GCLM (glutamate-cysteine ligase modifier subunit)
- CRP (C-reactive protein)
- MECOM (MDS1 and EVI1 complex locus)
- PRDM16 (PR/SET domain 16)
- PLEK (pleckstrin)
- GCLC (glutamate-cysteine ligase catalytic subunit)
